Leukemia_Cleaver10_14genes
Homo sapiens, GeneSigDB

Table S3c. GSEA leading edges from cell adhesion receptor activity genesets

Tissue: Leukemia
Study organism: Human
Platform: affy_U133Plus2
Source paper: PMID 20459861, TableS3c1

Genes (14):
- DAG1 (dystroglycan 1)
- EFCAB13 (EF-hand calcium binding domain 13)
- ITGA10 (integrin subunit alpha 10)
- ITGA2 (integrin subunit alpha 2)
- ITGA3 (integrin subunit alpha 3)
- ITGA7 (integrin subunit alpha 7)
- ITGA9 (integrin subunit alpha 9)
- ITGAM (integrin subunit alpha M)
- ITGB1 (integrin subunit beta 1)
- ITGB4 (integrin subunit beta 4)
- ITGB5 (integrin subunit beta 5)
- ITGB8 (integrin subunit beta 8)
- ITGBL1 (integrin subunit beta like 1)
- TNFAIP6 (TNF alpha induced protein 6)
